microRNA set: positive regulation of outer hair cell apoptotic process (GO:1905587)
Species: Rattus norvegicus
Database: miEAA, GO Annotations indirect mature

microRNAs (5):
- rno-miR-181a-5p
- rno-miR-30c-5p
- rno-miR-30b-5p
- rno-miR-34a-5p
- rno-miR-30a-5p
